Organism: Rattus norvegicus
Source: miEAA, GO Annotations indirect mature

microRNAs (33):
- rno-miR-144-3p
- rno-miR-30a-5p
- rno-miR-29a-3p
- rno-miR-30b-5p
- rno-miR-134-5p
- rno-let-7d-5p
- rno-miR-132-3p
- rno-miR-429
- rno-miR-214-3p
- rno-miR-133a-5p
- rno-miR-141-3p
- rno-miR-124-3p
- rno-miR-200b-3p
- rno-miR-21-5p
- rno-miR-195-5p
- rno-miR-212-3p
- rno-miR-200a-3p
- rno-miR-30c-5p
- rno-miR-181d-3p
- rno-miR-29b-3p
- rno-miR-190a-5p
- rno-miR-200c-3p
- rno-miR-216a-5p
- rno-miR-21-3p
- rno-miR-338-3p
- rno-miR-127-3p
- rno-miR-376b-5p
- rno-miR-26a-5p
- rno-miR-10b-5p
- rno-miR-351-5p
- rno-miR-206-3p
- rno-miR-383-5p
- rno-miR-26b-5p

microRNA set: positive regulation of neuron differentiation (GO:0045666)
